Phenotype: abnormal interleukin-1 secretion
Species: Mus musculus
Database: Mouse Genome Informatics, Mammalian Phenotype annotations of single-gene genotypes
Description: anomaly in the production or release of a soluble factor produced by monocytes, macrophages and other cells, which activates T-lymphocytes and potentiates their response to mitogens or antigens
Identifier: MP:0008650
Synonyms: abnormal epidermal cell derived thymocyte-activating factor secretion; abnormal IL-1 secretion; abnormal interleukin I secretion; abnormal lymphocyte-activating factor secretion; abnormal macrophage cell factor secretion; abnormal T helper factor secretion
Parent terms: is a abnormal interleukin secretion
Child terms with annotated genes: increased interleukin-1 secretion (2); decreased interleukin-1 secretion (2); abnormal interleukin-1 alpha secretion (10); abnormal interleukin-1 beta secretion (98)

Genes whose perturbation gives this phenotype (1):
- Vdr (vitamin D (1,25-dihydroxyvitamin D3) receptor): Vdr<tm1Ska>/Vdr<tm1Ska> PMID:17959935

Further genes annotated to more specific terms (103):
- Nox4 (NADPH oxidase 4)
- Ddx46 (DEAD box helicase 46)
- Ifi44 (interferon-induced protein 44)
- P2rx7 (purinergic receptor P2X, ligand-gated ion channel, 7)
- C9 (complement component 9)
- Ccr4 (C-C motif chemokine receptor 4)
- Mir146 (microRNA 146)
- Ptgdr (prostaglandin D receptor)
- Nucb2 (nucleobindin 2)
- Mmp7 (matrix metallopeptidase 7)
- Gnai2 (G protein subunit alpha i2)
- Cul5 (cullin 5)
- Tlr4 (toll-like receptor 4)
- B3gnt2 (UDP-GlcNAc:betaGal beta-1,3-N-acetylglucosaminyltransferase 2)
- Pik3cg (phosphatidylinositol-4,5-bisphosphate 3-kinase catalytic subunit gamma)
- Ms4a7 (membrane-spanning 4-domains, subfamily A, member 7)
- Cd209b (CD209b antigen)
- Ticam2 (TIR domain containing adaptor molecule 2)
- Spink7 (serine peptidase inhibitor, Kazal type 7 (putative))
- Atg16l1 (autophagy related 16 like 1)
- Pycard (PYD and CARD domain containing)
- Bpifa1 (BPI fold containing family A, member 1)
- Pcsk1 (proprotein convertase subtilisin/kexin type 1)
- Tax1bp1 (Tax1 (human T cell leukemia virus type I) binding protein 1)
- Blk (Blk proto-oncogene, Src family tyrosine kinase)
- Tlr5 (toll-like receptor 5)
- Cxcl5 (C-X-C motif chemokine ligand 5)
- Nlrp1b (NLR family, pyrin domain containing 1B)
- Nod2 (nucleotide-binding oligomerization domain containing 2)
- Mefv (Mediterranean fever)
- Yod1 (YOD1 deubiquitinase)
- Casp4 (caspase 4, apoptosis-related cysteine peptidase)
- Ncoa3 (nuclear receptor coactivator 3)
- Pink1 (PTEN induced putative kinase 1)
- Grn (granulin)
- Il19 (interleukin 19)
- Mbtps1 (membrane-bound transcription factor peptidase, site 1)
- Drd2 (dopamine receptor D2)
- Ifnb1 (interferon beta 1, fibroblast)
- Abhd16a (abhydrolase domain containing 16A)
- Pi4ka (phosphatidylinositol 4-kinase alpha)
- Zc3h12a (zinc finger CCCH type containing 12A)
- Cd200r1 (CD200 receptor 1)
- Ccl2 (C-C motif chemokine ligand 2)
- Mapkapk2 (MAP kinase-activated protein kinase 2)
- Nlrc4 (NLR family, CARD domain containing 4)
- Mtdh (metadherin)
- Slc15a4 (solute carrier family 15, member 4)
- Gbp5 (guanylate binding protein 5)
- Gpr65 (G-protein coupled receptor 65)
- Nfkb1 (nuclear factor of kappa light polypeptide gene enhancer in B cells 1, p105)
- Rora (RAR-related orphan receptor alpha)
- Peli2 (pellino 2)
- Tlr2 (toll-like receptor 2)
- Birc3 (baculoviral IAP repeat-containing 3)
- Map3k8 (mitogen-activated protein kinase kinase kinase 8)
- Socs4 (suppressor of cytokine signaling 4)
- Il17b (interleukin 17B)
- Pgam5 (phosphoglycerate mutase family member 5)
- Casp12 (caspase 12)
- Aim2 (absent in melanoma 2)
- Nlrp3 (NLR family, pyrin domain containing 3)
- Ccr5 (C-C motif chemokine receptor 5)
- Nek7 (NIMA (never in mitosis gene a)-related expressed kinase 7)
- Dusp1 (dual specificity phosphatase 1)
- Slfn8 (schlafen 8)
- Nlrx1 (NLR family member X1)
- Fcer1g (Fc receptor, IgE, high affinity I, gamma polypeptide)
- Mapk3 (mitogen-activated protein kinase 3)
- Cd300lf (CD300 molecule like family member F)
- Vsig4 (V-set and immunoglobulin domain containing 4)
- Atm (ataxia telangiectasia mutated)
- Mus81 (MUS81 structure-specific endonuclease subunit)
- Muc2 (mucin 2)
- Dpp3 (dipeptidylpeptidase 3)
- Naipc
- Gsdmd (gasdermin D)
- Lacc1 (laccase domain containing 1)
- Clec4n (C-type lectin domain family 4, member n)
- Il1b (interleukin 1 beta)
- Serpinb1a (serine (or cysteine) peptidase inhibitor, clade B, member 1a)
- Map4k1 (mitogen-activated protein kinase kinase kinase kinase 1)
- Il33 (interleukin 33)
- Naip5 (NLR family, apoptosis inhibitory protein 5)
- Myd88 (myeloid differentiation primary response gene 88)
- Sstr4 (somatostatin receptor 4)
- Socs2 (suppressor of cytokine signaling 2)
- Tnfaip8 (tumor necrosis factor, alpha-induced protein 8)
- Slc37a2 (solute carrier family 37 (glycerol-3-phosphate transporter), member 2)
- Usp13 (ubiquitin specific peptidase 13 (isopeptidase T-3))
- Stat1 (signal transducer and activator of transcription 1)
- Nfkbib (nuclear factor of kappa light polypeptide gene enhancer in B cells inhibitor, beta)
- Tnfaip8l2 (tumor necrosis factor, alpha-induced protein 8-like 2)
- Lcp1 (lymphocyte cytosolic protein 1)
- Nlrp1a (NLR family, pyrin domain containing 1A)
- Gfi1 (growth factor independent 1 transcription repressor)
- Sh3yl1 (Sh3 domain YSC-like 1)
- Acss2 (acyl-CoA synthetase short-chain family member 2)
- Pilrb1 (paired immunoglobin-like type 2 receptor beta 1)
- Ly96 (lymphocyte antigen 96)
- Il1a (interleukin 1 alpha)
- Cd44 (CD44 antigen)
- Il25 (interleukin 25)
